# DNDI1318477

Organism: Homo sapiens
Source: DGIdb

Targets (10):
- APOBEC3G (apolipoprotein B mRNA editing enzyme catalytic subunit 3G): DTC
- BAZ2B (bromodomain adjacent to zinc finger domain 2B): DTC
- HSP90AA1 (heat shock protein 90 alpha family class A member 1): DTC
- IDH1 (isocitrate dehydrogenase (NADP(+)) 1): DTC
- KDM4A (lysine demethylase 4A): DTC
- L3MBTL1 (L3MBTL histone methyl-lysine binding protein 1): DTC
- NFE2L2 (NFE2 like bZIP transcription factor 2): DTC
- NPSR1 (neuropeptide S receptor 1): DTC
- OPRK1 (opioid receptor kappa 1): DTC
- SMAD3 (SMAD family member 3): DTC
